Organism: Homo sapiens
Source: Harmonizome dataset GeneRIF Biological Term Annotations
Set type: biological term
Association: gene-biological term associations from literature-supported statements describing functions of genes
Measurement: association by literature curation

Genes (11):
- AKT1 (AKT serine/threonine kinase 1)
- MAPK1 (mitogen-activated protein kinase 1)
- MAPK3 (mitogen-activated protein kinase 3)
- NFKB1 (nuclear factor kappa B subunit 1)
- PKIB (cAMP-dependent protein kinase inhibitor beta)
- PRKACA (protein kinase cAMP-activated catalytic subunit alpha)
- PRKACB (protein kinase cAMP-activated catalytic subunit beta)
- PRKACG (protein kinase cAMP-activated catalytic subunit gamma)
- PRKAR1A (protein kinase cAMP-dependent type I regulatory subunit alpha)
- RELA (RELA proto-oncogene, NF-kB subunit)
- RPS6KA1 (ribosomal protein S6 kinase A1)

Gene set: pkac
